# CXXC5 (CXXC finger protein 5)

Organism: Homo sapiens
Source: TransmiR v3, ChIP-seq

Level 1: binding at a predicted promoter (161):
hsa-mir-6724-3, hsa-mir-12119, hsa-mir-10395, hsa-mir-3648-2, hsa-mir-4530, hsa-mir-101-1, hsa-mir-3180-2, hsa-mir-570, hsa-mir-6883, hsa-mir-6787, hsa-mir-5004, hsa-mir-451a, hsa-mir-4751, hsa-mir-4488, hsa-mir-1538, hsa-mir-1286, hsa-mir-629, hsa-mir-4256, hsa-mir-4638, hsa-mir-4659b, hsa-mir-6129, hsa-mir-3913-2, hsa-mir-718, hsa-mir-6810, hsa-mir-3202-1,
hsa-mir-4325, hsa-mir-5787, hsa-mir-10396b, hsa-mir-4757, hsa-mir-6770-2, hsa-mir-9-3, hsa-mir-6132, hsa-mir-4804, hsa-mir-1207, hsa-mir-7705, hsa-mir-6724-2, hsa-mir-3648-1, hsa-mir-1343, hsa-mir-1302-3, hsa-mir-4706, hsa-mir-4695, hsa-mir-4716, hsa-mir-6077, hsa-mir-7-3, hsa-mir-144, hsa-mir-3671, hsa-mir-4442, hsa-mir-1302-10, hsa-mir-3661, hsa-mir-7114,
hsa-mir-4732, hsa-mir-6753, hsa-mir-4697, hsa-mir-6516, hsa-mir-11401, hsa-mir-10392, hsa-mir-4795, hsa-mir-146b, hsa-mir-10401, hsa-mir-1179, hsa-mir-6859-1, hsa-mir-6511a-2, hsa-mir-1199, hsa-mir-6796, hsa-mir-661, hsa-mir-4710, hsa-mir-4773-2, hsa-mir-3178, hsa-mir-4677, hsa-mir-10396a, hsa-mir-1290, hsa-mir-4999, hsa-mir-3180-5, hsa-mir-760, hsa-mir-1225,
hsa-mir-5047, hsa-mir-5696, hsa-mir-3978, hsa-mir-12128, hsa-mir-3190, hsa-mir-3921, hsa-mir-1234, hsa-mir-10398, hsa-mir-139, hsa-mir-4726, hsa-mir-10397, hsa-mir-6859-2, hsa-mir-10394, hsa-mir-9903, hsa-mir-4660, hsa-mir-4674, hsa-mir-5703, hsa-mir-339, hsa-mir-4515, hsa-mir-7112, hsa-mir-5692c-2, hsa-mir-3913-1, hsa-mir-5584, hsa-mir-3180-3, hsa-mir-4796,
hsa-mir-3137, hsa-mir-4754, hsa-mir-6754, hsa-mir-563, hsa-mir-612, hsa-mir-4642, hsa-mir-3188, hsa-mir-4304, hsa-mir-3135a, hsa-mir-3691, hsa-mir-320b-1, hsa-mir-568, hsa-mir-6504, hsa-mir-3180-1, hsa-mir-4746, hsa-mir-5693, hsa-mir-1843, hsa-mir-6835, hsa-mir-4666a, hsa-mir-1205, hsa-mir-6724-1, hsa-mir-3678, hsa-mir-3675, hsa-mir-8072, hsa-mir-7846,
hsa-mir-6716, hsa-mir-6131, hsa-mir-652, hsa-mir-6073, hsa-mir-6743, hsa-mir-4712, hsa-mir-5087, hsa-mir-7-2, hsa-mir-12122, hsa-mir-1206, hsa-mir-4734, hsa-mir-4522, hsa-mir-5684, hsa-mir-1184-1, hsa-mir-4486, hsa-mir-639, hsa-mir-3940, hsa-mir-4690, hsa-mir-12136, hsa-mir-6724-4, hsa-mir-651, hsa-mir-219a-1, hsa-mir-4793, hsa-mir-564, hsa-mir-4508,
hsa-mir-613, hsa-mir-10399, hsa-mir-7854, hsa-mir-3134, hsa-mir-6765, hsa-mir-3184, hsa-mir-5188, hsa-mir-3064, hsa-mir-190a, hsa-mir-10a, hsa-mir-12127

Level 2: binding at a promoter supported by high-throughput data (407):
hsa-let-7a-1 hsa-let-7d hsa-let-7e hsa-let-7f-1 hsa-let-7i hsa-mir-103a-1 hsa-mir-103a-2 hsa-mir-106b hsa-mir-1178 hsa-mir-1180 hsa-mir-1204 hsa-mir-1226 hsa-mir-1227 hsa-mir-1229 hsa-mir-1233-1 hsa-mir-1233-2 hsa-mir-1236 hsa-mir-1237 hsa-mir-1238 hsa-mir-1248 hsa-mir-1253 hsa-mir-1254-1 hsa-mir-1256 hsa-mir-125a hsa-mir-126
hsa-mir-1267 hsa-mir-1273c hsa-mir-1273d hsa-mir-1277 hsa-mir-1278 hsa-mir-128-1 hsa-mir-1285-1 hsa-mir-1289-1 hsa-mir-1293 hsa-mir-1296 hsa-mir-1302-5 hsa-mir-1303 hsa-mir-1304 hsa-mir-1306 hsa-mir-130b hsa-mir-1322 hsa-mir-140 hsa-mir-148a hsa-mir-151a hsa-mir-1539 hsa-mir-17 hsa-mir-182 hsa-mir-1825 hsa-mir-183 hsa-mir-185
hsa-mir-18a hsa-mir-1908 hsa-mir-1909 hsa-mir-1914 hsa-mir-193a hsa-mir-19a hsa-mir-19b-1 hsa-mir-20a hsa-mir-210 hsa-mir-22 hsa-mir-2277 hsa-mir-2278 hsa-mir-23b hsa-mir-24-1 hsa-mir-2467 hsa-mir-25 hsa-mir-27b hsa-mir-2909 hsa-mir-29b-2 hsa-mir-29c hsa-mir-301a hsa-mir-301b hsa-mir-30b hsa-mir-30c-1 hsa-mir-30d
hsa-mir-30e hsa-mir-3115 hsa-mir-3121 hsa-mir-3122 hsa-mir-3128 hsa-mir-3138 hsa-mir-3140 hsa-mir-3150a hsa-mir-3153 hsa-mir-3155a hsa-mir-3160-1 hsa-mir-3161 hsa-mir-3162 hsa-mir-3163 hsa-mir-3164 hsa-mir-3173 hsa-mir-3176 hsa-mir-3177 hsa-mir-3181 hsa-mir-3198-2 hsa-mir-3199-2 hsa-mir-32 hsa-mir-320a hsa-mir-320b-2 hsa-mir-326
hsa-mir-340 hsa-mir-3605 hsa-mir-3607 hsa-mir-3609 hsa-mir-3610 hsa-mir-3615 hsa-mir-3618 hsa-mir-3651 hsa-mir-3652 hsa-mir-3654 hsa-mir-3656 hsa-mir-3658 hsa-mir-365b hsa-mir-3662 hsa-mir-3677 hsa-mir-3679 hsa-mir-3680-1 hsa-mir-3680-2 hsa-mir-3684 hsa-mir-378a hsa-mir-378j hsa-mir-3909 hsa-mir-3912 hsa-mir-3917 hsa-mir-3922
hsa-mir-3935 hsa-mir-3939 hsa-mir-3941 hsa-mir-3942 hsa-mir-423 hsa-mir-4258 hsa-mir-4263 hsa-mir-4292 hsa-mir-4306 hsa-mir-4315-1 hsa-mir-4315-2 hsa-mir-4326 hsa-mir-4422 hsa-mir-4434 hsa-mir-4440 hsa-mir-4441 hsa-mir-4444-1 hsa-mir-4448 hsa-mir-4453 hsa-mir-4458 hsa-mir-4467 hsa-mir-4469 hsa-mir-4470 hsa-mir-4479 hsa-mir-4485
hsa-mir-4498 hsa-mir-449a hsa-mir-449b hsa-mir-449c hsa-mir-4517 hsa-mir-4519 hsa-mir-4525 hsa-mir-4534 hsa-mir-454 hsa-mir-4632 hsa-mir-4633 hsa-mir-4635 hsa-mir-4639 hsa-mir-4644 hsa-mir-4646 hsa-mir-4647 hsa-mir-4648 hsa-mir-4651 hsa-mir-4653 hsa-mir-4655 hsa-mir-4657 hsa-mir-4658 hsa-mir-4659a hsa-mir-4663 hsa-mir-4668
hsa-mir-4672 hsa-mir-4673 hsa-mir-4681 hsa-mir-4685 hsa-mir-4688 hsa-mir-4691 hsa-mir-4707 hsa-mir-4714 hsa-mir-4720 hsa-mir-4721 hsa-mir-4723 hsa-mir-4725 hsa-mir-4727 hsa-mir-4730 hsa-mir-4738 hsa-mir-4744 hsa-mir-4745 hsa-mir-4747 hsa-mir-4748 hsa-mir-4749 hsa-mir-4750 hsa-mir-4753 hsa-mir-4755 hsa-mir-4761 hsa-mir-4771-2
hsa-mir-4774 hsa-mir-4779 hsa-mir-4781 hsa-mir-4782 hsa-mir-4784 hsa-mir-4800 hsa-mir-4803 hsa-mir-486-1 hsa-mir-5000 hsa-mir-5001 hsa-mir-5008 hsa-mir-5009 hsa-mir-5088 hsa-mir-5089 hsa-mir-5090 hsa-mir-5091 hsa-mir-5094 hsa-mir-5194 hsa-mir-548a-3 hsa-mir-548ac hsa-mir-548al hsa-mir-548aw hsa-mir-548b hsa-mir-548d-1 hsa-mir-548k
hsa-mir-548l hsa-mir-548n hsa-mir-548o-2 hsa-mir-550a-1 hsa-mir-550a-2 hsa-mir-555 hsa-mir-558 hsa-mir-5581 hsa-mir-5582 hsa-mir-5585 hsa-mir-5587 hsa-mir-562 hsa-mir-569 hsa-mir-5690 hsa-mir-5692b hsa-mir-5695 hsa-mir-5697 hsa-mir-5706 hsa-mir-574 hsa-mir-576 hsa-mir-579 hsa-mir-580 hsa-mir-586 hsa-mir-588 hsa-mir-589
hsa-mir-590 hsa-mir-591 hsa-mir-593 hsa-mir-600 hsa-mir-601 hsa-mir-6070 hsa-mir-6075 hsa-mir-6079 hsa-mir-6081 hsa-mir-609 hsa-mir-611 hsa-mir-6133 hsa-mir-621 hsa-mir-625 hsa-mir-626 hsa-mir-628 hsa-mir-630 hsa-mir-632 hsa-mir-636 hsa-mir-637 hsa-mir-638 hsa-mir-640 hsa-mir-643 hsa-mir-647 hsa-mir-648
hsa-mir-6501 hsa-mir-6508 hsa-mir-6511a-1 hsa-mir-6511b-1 hsa-mir-6512 hsa-mir-6514 hsa-mir-664a hsa-mir-664b hsa-mir-671 hsa-mir-6719 hsa-mir-6726 hsa-mir-6728 hsa-mir-6729 hsa-mir-6732 hsa-mir-6734 hsa-mir-6735 hsa-mir-6739 hsa-mir-6740 hsa-mir-6741 hsa-mir-6748 hsa-mir-6751 hsa-mir-6752 hsa-mir-6755 hsa-mir-6759 hsa-mir-6766
hsa-mir-6767 hsa-mir-6769a hsa-mir-6770-1 hsa-mir-6770-3 hsa-mir-6772 hsa-mir-6775 hsa-mir-6776 hsa-mir-6778 hsa-mir-6780a hsa-mir-6780b hsa-mir-6783 hsa-mir-6785 hsa-mir-6786 hsa-mir-6789 hsa-mir-6790 hsa-mir-6793 hsa-mir-6797 hsa-mir-6798 hsa-mir-6799 hsa-mir-6800 hsa-mir-6802 hsa-mir-6803 hsa-mir-6804 hsa-mir-6806 hsa-mir-6807
hsa-mir-6813 hsa-mir-6816 hsa-mir-6817 hsa-mir-6820 hsa-mir-6821 hsa-mir-6822 hsa-mir-6824 hsa-mir-6825 hsa-mir-6826 hsa-mir-6830 hsa-mir-6831 hsa-mir-6832 hsa-mir-6836 hsa-mir-6837 hsa-mir-6840 hsa-mir-6844 hsa-mir-6845 hsa-mir-6846 hsa-mir-6848 hsa-mir-6849 hsa-mir-6850 hsa-mir-6852 hsa-mir-6853 hsa-mir-6854 hsa-mir-6855
hsa-mir-6856 hsa-mir-6857 hsa-mir-6858 hsa-mir-6859-3 hsa-mir-6862-1 hsa-mir-6862-2 hsa-mir-6864 hsa-mir-6865 hsa-mir-6866 hsa-mir-6869 hsa-mir-6871 hsa-mir-6874 hsa-mir-6875 hsa-mir-6877 hsa-mir-6878 hsa-mir-6879 hsa-mir-6881 hsa-mir-6882 hsa-mir-6885 hsa-mir-6889 hsa-mir-6893 hsa-mir-7-1 hsa-mir-7106 hsa-mir-7108 hsa-mir-7110
hsa-mir-7111 hsa-mir-7113 hsa-mir-7150 hsa-mir-7161 hsa-mir-761 hsa-mir-762 hsa-mir-765 hsa-mir-769 hsa-mir-7851 hsa-mir-7855 hsa-mir-7856 hsa-mir-7974 hsa-mir-7976 hsa-mir-8055 hsa-mir-8064 hsa-mir-877 hsa-mir-922 hsa-mir-92a-1 hsa-mir-93 hsa-mir-937 hsa-mir-939 hsa-mir-940 hsa-mir-941-1 hsa-mir-941-2 hsa-mir-941-3
hsa-mir-941-4 hsa-mir-941-5 hsa-mir-942 hsa-mir-943 hsa-mir-95 hsa-mir-96 hsa-mir-99b
